Gene list: Malignant neoplasm of prostate
Species: Homo sapiens
Database: Enrichr library DisGeNET
Set type: genes associated with a disease
Resource: https://www.disgenet.org

Genes (3237):
ACHE, ABCC2, PEDS1-UBE2V1, RNF40, ZNF217, SLC2A6, MMP3, RPL36A, HSPA5, EPAS1, TLN1, MIR122, ZBTB4, NEDD4, HPRT1, CAPS, PRDX2, AMH, VAV3, ELOVL7, P2RY1, DLC1, CAPZB, MAP1S, NFKB2,
RBL2, MIR590, TAGLN, UBE2L3, RAB3B, NFKB1, SLC9A9, ALOX15, LOC100288966, PIP, TLE5, H4C8, MYH14, USF2, PPP1R12C, LILRB1, SFRP1, SYK, ITGAV, NLK, TMSB4X, MIR663A, SMR3B, CBR3-AS1, MCPH1,
RRM2, MIR500A, SYBU, TNS4, F2RL3, DCLRE1C, CLIC4, ST3GAL1, WASHC5, KLK11, WDR20, SOSTDC1, WDR19, GNRH1, NTRK2, ARHGAP24, BRCA1, MIR222, MIR223, CDCP1, PPP5C, SERINC3, ZNF875, EZH2, POLL,
HDLBP, SFRP5, WLS, TOPORS, TBX2, SEMA3A, SULT1A1, MSR1, ECPAS, WDFY2, RREB1, IL17D, MIR34B, SYNPO2, PML, ARSL, BMP2, STARD10, LMNA, PRKCI, DDIT3, WASF3, CD177, AKR1A1, KCNMA1,
NR0B2, NCAPD3, TPM2, RMDN1, IFI27, CDC27, DRAIC, ELOC, RBMS3, ALKBH3, GRPR, GSTO1, VGLL3, HIP1, PTGS2, MAP1LC3B, NOS3, SULT2A1, CLDN7, FGF9, CNOT3, CASP1, SF3B1, XRN1, BCL2A1,
RXFP1, ING3, RMC1, SNRNP70, MSH3, FRA7G, MAP3K8, PAG1, TDRD1, MOK, CSNK2A2, HMGN5, LPP, LAMC1, UTS2R, RCBTB2, TH, ADAMTS8, RHO, SNORD117, KIF22, ATF6, NR1I2, TNFSF12, MCM5,
MEAF6, S100A2, XPA, FOXH1, MIR409, HSD17B13, SMARCA2, GTF2H5, ENO1, PIK3R2, NELL2, PDCD4, TGFBI, PI16, PIF1, TIRAP, TXNRD2, SGK1, RUNX3, FOXF2, ZYX, PENK, ANXA7, ERBB3, PCBP4,
CDKN1B, TGFBR1, SLC39A6, DCAF12, SPARC, PIK3CG, MIR488, MTTP, RAC1, GSTM2, CTSE, SLC30A1, CBX2, EPHA4, GCG, IGF1R, KDM4B, FAAH, JADE2, GHRH, RARB, IGSF8, XPC, SMURF2, MGAT4C,
IGSF5, MIR296, SEPTIN6, EFEMP2, MIR143, LARP1, GCNT2, TBK1, SRRM2, CDH12, PLK1, FBRS, PAWR, EPHA7, MMP13, EPHB6, PTH, KAT2B, PTPN7, ORAI3, MIR206, MYH2, RHAG, ZNF92, FUT4,
HP, TXN, FUT1, EBNA1BP2, POU5F1, NXT1, HYAL1, PRKACA, S100A7, PART1, ZNF652, LEP, NAB2, PPP1R13L, CDK2, FGF8, SNRPN, ID2, STEAP3, IL2RA, CHD7, AP1S2, CCL25, SLC52A1, ALPP,
CXCR3, CXADR, M6PR, PARP2, MT1A, BIRC6, BRD1, HOXB13, TYMS, NQO1, AKT2, DUSP1, NFIB, SPRED2, AIMP2, HDAC1, GABRE, BUD13, TPP1, LILRA3, YAP1, TSC1, SLCO2B1, XLOC_009911, CRKL,
RAB1A, ID4, HK1, MIR29B1, TWIST1, TGFB2, PBX1, TAS2R64P, MIR141, NR4A2, BMI1, GSTM3, ENPP1, BAX, AHSA1, MDM4, CTNND2, NOP53, XLOC_007697, PLG, GSN, PRKCA, TNFSF10, ABCC10, DST,
FCGR2A, HPCA, PTMA, ATF2, LTBR, MLIP, HBG2, LTA4H, HIF1AN, SURF4, ALDH7A1, SNORD116@, TUG1, SELENBP1, ALKBH1, CCAR2, NEU3, HIPK2, PPP1R2C, HNF1A, THBS2, LPAR3, IGF2-AS, TCHP, GSR,
RAB27A, SC5D, AQP1, PTENP1, IL2, RAMP1, ANXA3, DBN1, MIR449B, KDR, BMX, EPB41L4B, SIN3B, IRS1, RERE, EGLN3, AGAP2, SLC7A7, HMGN2P46, CUL3, ASCC2, KDELR1, PRKAR1A, APOL3, CADM2,
SOAT1, PAX2, NQO2, LINC00963, PITX2, NTSR1, WNK1, B3GNT2, FXR1, ADRA1D, HBG1, RAD9A, LRP1, HIVEP1, SPANXC, PCSK6, SLCO1A2, LYPD5, CASP9, ELAVL2, GHSR, MIR374B, HGFAC, HAMP, TRIM37,
S100A1, MSH5, SERPINE2, SH3BP4, GATA1, BMPR1B, NOX5, MIB1, RASA2, EPB41L3, ALDH1A2, B4GALT4, NAAA, PRKD1, LCP1, DNM2, MIR146B, PLA2G4A, SLC2A11, COL4A3, PTGES, MME, MAPK14, TRPV6, CSF3,
IBSP, MIR30C2, PRKACB, SSTR3, MIR1260B, TRIM59, NFIC, YBX1, COASY, NANOG, E2F3, GUCD1, HNRNPDL, CXCR5, DEFB104B, PADI2, VEGFB, MECOM, VAMP3, MIR208A, FOLH1B, ASS1, FRK, MIR124-3, SPANXA2,
CANT1, IGFBP6, CST3, MIR210, KAT8, TARBP2P1, GDF15, CEACAM1, CLPTM1L, LMO2, CPD, PRDX3, PLCL1, IL1B, ZNF143, SDK1, GIT1, ENG, RAB4B, KLF9, KITLG, TACC2, FASN, IL4I1, SCRIB,
UHRF1, ERCC5, AKAP13, MIR648, ACO1, SIAH1, PCGEM1, SIRT3, TMEM219, MIR107, BCAS1, HES6, ID3, MELK, SART3, HSD11B2, PARK7, GAPDH, GLIPR1, TRIM68, GSTM1, MIR4295, PLAG1, CYP1B1, NRAS,
PDP1, CPT2, RPL19, GBX1, MMP26, IGFBP4, CAP1, IL5, LIF, BMP4, FOXA3, RPS6KB1, PABPC1, CEBPD, HRAS, CXCL9, FBXW7, PGK1, STAT5B, TOM1L1, MIR612, AIP, SST, ZBTB46, WNT7B,
ESCO1, BTG3, UBE3A, SSTR5, EEF1B2P2, TTN, JAG1, S100A6, CTSK, ITGA5, ST14, LDHB, NAA10, NME1, AMHR2, SFN, HSPA9, ABCB1, KIF14, BNIP3L, LCOR, ZWINT, ABL1, LAPTM4B, BCL2L14,
CAMKK2, USP2, SNORD14D, NOX1, PDZK1IP1, TRPM8, IL11RA, IARS1, SV2B, MIR200C, MUC6, NR5A2, PTPRU, OBI1, ELFN1-AS1, HEBP1, A2M, AAAS, ATM, ERCC3, PYCARD, CDH10, IL18R1, SHC1, CYP3A43,
SLC12A9, MIR320A, FOXD2, GNL3, MIR29A, PTGER4, ZBTB7A, MSH6, SLC45A3, OAS2, STK4, KCNH7, VKORC1, MT1X, CALM1, CDC37, ADGRA2, MYLK, PRMT5, CDH1, PWAR4, MIR205, KEAP1, CRY2, LDHA,
BAD, PLK3, SQSTM1, TFR2, APBB3, IQGAP2, DNMT1, IRX4-DT, PTP4A1, PAK6, COL11A2, NDUFB6, HOXB@, ELF3, DCTN6, ETV1, DPYSL3, MIR183, IRX4, SLC26A4, MIR198, CDK7, CLCA2, ONECUT2, MYO1E,
SELENOK, IL13RA2, RFK, MRPL41, TMEM79, PTPRA, KDM6A, OGG1, PINX1, PELP1, MRC2, BMPR2, HSPD1, TUBB3, GRK2, ERGIC1, CDK1, YY1AP1, PDLIM4, VTA1, TLR5, PTRH2, GRAP2, USP14, RPRD2,
NSD1, SEC14L2, SLC35A2, NUP62, CRIPTO3, HNRNPA1, ZMIZ1, PDHA1, BCL2L11, FOXP3, HSPA4, SLC1A5, UBIAD1, ABO, RB1CC1, GJA8, RHBDF2, BDNF, VPS51, GNAS, WIF1, CYP2R1, SIRT1-AS, POLG, LRAT,
CAVIN1, RAB5A, HPCX, FLNA, FTO, CYP7B1, PDE4D, WNT5A, CYP2A6, EPHX2, F3, MEX3D, TBC1D3, ERCC4, MBD2, CALM3, SLC25A3, MIR132, BGN, PNO1, LASP1, NEDD4L, PROS1, SSX2, IFNA2,
CD3E, PXMP4, ZDHHC14, TUSC3, CCNG1, PATJ, MIR204, SERPINA3, ERCC1, RENBP, CIZ1, CDC42, KAT6A, TFF3, SEM1, STAR, HAO1, MMP9, SELENOS, ETS2, GPR39, SLC4A2, SENP6, CALM2, AKT1,
HADHB, EIF3A, IL18BP, PCAP, GFI1, RLN2, XRCC6P5, IRF2, PIGP, GPX2, FAM13C, CKS1BP7, ZBED1, LRP2, SLBP, TCEAL7, RAP1GDS1, NR0B1, NRP2, IL1RN, GIPC1, NKX3-1, MSH2, MIF, ASAP1,
STIM1, SIAH2, AGER, MIR383, ATRNL1, LPXN, TRPM2-AS, SAMD9, FERMT2, RUNX2, THY1, P4HA1, RPL13, LINC01194, SAT1, MCM2, NGF, AGK, ZIC2, PICK1, SLC31A1, MIR483, MIR377, SMARCA1, SERPINA5,
SLC52A2, NLRP1, GADD45A, ANTXR2, IFNGR1, POLI, SNHG1, DDR2, CASP7, TUBA1B, ARL6IP1, TFG, MIR616, HBP1, PDCD10, BAG3, PMS1, REXO1, SCN11A, MIR199B, BTF3P11, SREBF1, HES1, SMO, CST1,
MIR1296, ELAC2, HSPA7, TIMM8A, CD44, ARNT, MIR181A2, E2F1, F2RL1, PRL, BMS1, FH, SH3GLB2, OXT, NDUFA13, MYO1C, MAP2K7, UBASH3B, PLEKHH3, NDRG3, GRN, PTGER1, L1CAM, ZGPAT, HIC1,
SLC39A9, RASGRP3, CXCR1, KIT, MIR375, PDLIM5, SCIN, PSMC6, GLI1, TMBIM6, CLCN3, HCRTR1, ANP32A, SRF, CALR, GPER1, NR2F2, LGALS7, LEPR, ARHGAP1, ST3GAL2, TGFA, SOX4, TNFRSF21, TNFRSF11A,
PTGER3, MASP1, PRSS3, PTK2B, PPP3CA, MIEN1, PIAS1, CD24, GDE1, STAT1, GABPA, PRAC2, ACP3, LATS2, HPR, AFAP1, RASD1, MAGEA11, VIM, PRKDC, SPON2, CLDN9, IFNA13, VCP, XAGE1A,
STC2, TNK2, TRAP1, GSK3A, ETV5, RAP2A, FER, XRCC5, LGALS3BP, TMED3, CYP4F3, AXIN2, MIR151A, CACNA2D2, H19, PA2G4, DNASE1, HSF2, PPP2CA, RGS12, SNORD35B, RACK1, CSF1R, TGFBR3, CDR1-AS,
BSG, DNTT, RNASEL, MIR511, MIRLET7B, GKN2, MXI1, PCGF2, COL4A1, ENDOD1, MST1, SLC2A12, FABP5, BCL3, NR1H3, YWHAZ, GPX1, STAT3, TRPC1, TFAP2A, PRKCE, SPRY2, KLF5, CTBP2, B2M,
HEY1, TCF3, FRA16D, KMT2D, S100A16, CRBN, PDZD2, EPHB2, NR3C1, MICAL2, UCHL1, INO80B, ADAM17, TERF2, DCK, TNFRSF9, CRYL1, MIR195, RAF1, SPANXD, PPID, SHQ1, MID1, CYB5R2, ZFHX3,
STAG1, BHLHE22, RPL11, CCNA1, RBP1, MIR888, OSR1, PKP1, PAQR4, DAB2IP, AHCYL2, PPP1R3A, DNM1L, IL32, SMYD3, LONP1, DNAJC10, ITGB3BP, MUTYH, CTAG1B, CYP11A1, PCDH8, MIR31, DLGAP5, PER1,
CTSB, CIP2A, IDH1, DTYMK, CASP2, GDF2, RECQL4, MIR675, CYP1A2, APPL2, RAPGEF3, S1PR5, TCF7, MMP1, RNH1, SPAG5, TRIM44, PLAAT1, EXO1, ITPR2, LDAH, SOCS2, CDK5, MMP14, MT-ATP6,
FAF2, MIR485, ADA, THOC1, SH2B1, AKR1C3, ZNF410, CCAR1, PALB2, NR1I3, ZFAND5, CTSZ, FGF7, RPS2, MAPK1, TRPC3, HSD17B12, HOTAIR, PSMD9, DNER, FZD4, PTMAP4, POLD3, FOXD1, SNORD138,
GJB1, CNR1, NOTCH3, PRRX2, PTTG1, DUSP3, FRS3, PROK1, SPZ1, CRTC2, CD99, KLK4, SGSM3, RBM3, CAND1, HGF, PRH2, PKM, NR6A1, HFE, GLI2, EEF1A1, ZNF266, CRISP2, CYP27A1,
GPRC6A, MIR130B, GNA13, CDK9, RAD21, BECN1, CDKN2A, CD68, PAK1, MED12, MIR199A1, REST, AKAP12, FLII, LIN28A, CREB3L4, ADAM8, MIR186, CHD6, PSMD7, SPATA19, MLST8, FAT1, SEMA6A, ELL,
MIR139, ADAM10, PIK3CB, SLC44A4, MIR10B, UGT1A, TAS2R13, IGFBP3, CCL19, SLC2A3, CDH11, LANCL1, GATA3, UGT2B17, CBR1, INF2, RTL10, MIR148A, HIF1A, CLDN4, AQP3, PER2, ITSN2, CEBPB, ABL2,
ACO2, CUX1, MC1R, PTCH1, RCN1, IGFBP1, IMP3, GSTCD, BRAF, CHD3, SLC2A4, GBX2, QSOX1, SNORD14E, TRRAP, SLCO1B3, ITK, H4C12, KDM4A, MIR16-1, RGS2, PRSS8, KLF15, PTN, SEC14L1,
CFL1, MIR650, SRSF9, MIR221, XPR1, LYN, MIR628, DGKZ, MIR499A, TIMP2, CEP57, EGR3, NFKBIA, SPOCK1, DEGS1, EZH1, NFYA, FGFR2, MCM7, HOXA13, MIR543, FAP, TMED10, CASR, ANGPT2,
TAC1, SFRP2, PGR, HSP90AA1, TWSG1, SERPINF1, SFRP4, RAB27B, EEF2, CKS1B, SPAG11B, NFE2L2, NPBWR1, POU5F1B, TRAF1, CDK2AP2, DDX5, DEPDC1, BLTP2, PTPN1, MMP2, NR2C1, GTF2H1, CISH, PLEK2,
BIRC5, DUOX1, CNNM2, ACVR1, HSD17B11, MAP3K7, TAF1L, LCE2B, APP, JUND, NR4A3, RNASE4, NPR3, HAVCR2, MSC, MPO, PRDX6, PAOX, KMT2A, GRHL2, PSPC1, MIR1307, LGR4, CCR7, TRPC4AP,
HK2, HCRT, ABCG5, KLK14, IL1A, SNORD15A, LEF1, SPINK5, ECE1, OAZ1, KPNA4, RHOA, SP5, SMAD9, BBS2, BNIP2, CD40LG, ABCA4, NAIP, CYGB, MMRN1, COX5A, DLL4, MIR34A, ANXA2,
RELB, ETV4, ZEB2, ADCYAP1R1, SLC25A21, MDC1-AS1, DONSON, POLK, PTGES3, IL18, KMT5A, MIR378A, RNF31, PFN1, CCHCR1, CYP1A1, CRIPTO, NR5A1, SORT1, MIR27A, ERGIC2, TARBP2, SYNPO, GRK5, FCGBP,
CYP4F8, KLF8, ITPR3, HSD17B3, STYK1, ASPM, NOS1, MIR128-1, STARD8, EIF4EBP1, LTF, RNU6-2, BIRC3, ARIH1, MIR124-2, MYH6, SIRT6, FGF2, EIF2S1, MIR188, DIRAS3, NLRP3, TLK2, PKHD1, ZNF292,
HSP90B1, MIR125B2, JAK2, MS4A8, STX4, MIR137, JAK1, JPT1, MAGEC1, HEYL, KMT2C, FLT4, AD11, GTF3A, RPS6KA3, SLC2A1, PAQR7, PBOV1, SSRP1, KCNH2, HSPA8, RDH11, IFI16, FOXK1, RNF19A,
SYT1, MIR539, GSTK1, NCOA7, CCK, TIPARP, SKP2, RRM2B, MIR200A, SLC12A2, MTUS1, FBXO31, NPEPPS, GTF2I, MIR200B, MBP, EHHADH, FSTL1, AXIN1, MIR34C, MIR376C, ICAM1, DUSP2, TLR9, LMTK3,
SUZ12, ZBTB16, CDH2, MIR99A, NUF2, DKK3, ABCG1, IKZF5, KDM1A, COL18A1, SEPTIN4, NRBP1, REG1A, MIR23A, NDST4, RAD51B, ASPN, PTPRT, CYP11B2, GPR158, NEURL1, LSM1, PFKFB4, LRRC4, SP1,
TIMP1, DCN, ALOX12, GOLM1, ZPR1, E2F6, ARID4A, GNA12, NUCB2, TEX15, SH3KBP1, NR1H2, CHEK1, CREG1, BBC3, DCTN4, ACSL3, ALDH1A1, WAC, SOD1, PTBP1, MIR361, ARVCF, SNAI2, ADAM19,
KLB, RB1, RUNX1, ALKBH7, SSTR1, CYP2C18, KCNK2, CCND1, ICA1, SCHLAP1, MAP3K5, USO1, ADAMTS13, SETD2, GSTA1, TOP2B, SDC1, ITSN1, CBFA2T2, MB, GDNF, EBI3, MIR17HG, MIR345, SNORD14C,
TRIM24, MAP3K11, HOXC6, NEAT1, RLN1, LAMB1, CSK, ENTPD5, KLRK1, SEMA3F, TNFSF13B, ATN1, CASP3, FGF11, CLDN8, PTPN6, FRS2, LYVE1, PLRG1, STMN1, HLA-A, EI24, SLC14A2, ROS1, SARM1,
CCNA2, CYP27B1, CSHL1, IFNA1, FADD, CDC6, CRYBG1, GAGE7, ALAD, SHH, TRIM23, ITGB1, WWP2, CFLAR, S100B, BMP10, CXCR4, SETD7, GPRC5A, ELK1, IL17A, GAS6, EMSY, P2RX7, REG4,
UGT2B15, HMOX1, TNFSF11, CD9, MBD1, SEL1L, RASSF1, SEC62, LXN, FUT6, GGT1, DEFB1, REC8, SULT2B1, EHBP1, PPP1R8, CBS, TGFB1I1, KLK3, CLDN11, LAMB3, HAS3, SLIT2, HMGA1, EPHA5,
CCNK, CXCL5, TLR4, SOX11, PON1, GRM1, MIRLET7C, ITGA6, FCGR1A, MIR455, TERF1, KPNA2, ANKHD1, BAP1, PDK1, ATHS, H1-1, CCNB1, EPHX3, TXNRD3, BRD8, BAG5, TSPAN8, MIR421, GSK3B,
ABCC1, HNRNPA2B1, MIR452, CENPF, RND3, FUS, CHPT1, MIR29C, KRT7, MIR22, RPS6, PIM2, ALOX5, CDC25B, SPATA18, IL10, NLN, SPHK1, SOCS1, EREG, BRD4, MIR302B, MAP2K5, TIMP3, PREX1,
PKLR, FST, MIRLET7D, KRT19, COL5A1, VSX1, HSPB8, TST, MAPK7, ZFP36, FOXO4, NOTCH4, CALD1, CASP5, APAF1, MARK2, DSC2, CNN3, SDF2L1, HCRTR2, RFX6, EPCAM, MTA1, HDAC4, ARHGEF7,
PCYT1B, CIRBP, TNS1, UBE2T, SMUG1, LPL, EIF5A, AMPD1, HMMR, LPA, MED19, PPARA, CREB3, CD33, YY1, PDIK1L, STAM2, KLKP1, EIF4E, TOP2A, USP7, UBE2V1, DOC2A, POTED, PDGFD,
CARM1, CYP2B6, DGAT1, LAT, VIPR2, PTOV1, BCL10, GJB2, PPP2R2C, RPL12, NTS, RNF20, ADIPOR2, ACE, IRF9, UBE2C, PMS2, GTS, NCAM1, PLA2G1B, SLC5A5, MUL1, S100A11, COL6A1, OLFM1,
MIR33A, FLT1, GRK3, ACTR2, MIR135A1, MEIS2, QRSL1, ARG2, KDM5B, TRIP10, TCF12, TRAP, HSD17B1, ST6GAL1, DSPP, LPCAT2, MIR135B, EPS8L3, KLF4, GORASP1, THYN1, SMAD3, HDAC9, MAP2K4, IL17RC,
MIR330, GJA1, CD151, PLK4, ERG, MIR4723, TCAF2, UNG, POLDIP2, TRPM7, CYP19A1, IAPP, FSCN1, GAGE12I, ANGPT1, DCD, UCP3, BPY2, TPO, RIMS2, PXN, FOXP1, NT5E, MIR449A, MYBBP1A,
ALDH3A1, RICTOR, TP53I3, EP300, MCAM, DBI, PPIA, SKI, ELANE, BTNL2, PLXNA2, TNFRSF11B, SELE, VPS52, FUT8, PTK2, CSNK2A1, MMP11, IGFBP2, FSD1L, CPNE3, SET, BIRC2, SLC15A3, CST6,
CXCL1, CAV2, INHBA, TRAM1, ASRGL1, SUMO3, SRD5A1, HNRNPL, RCC1, RAD23B, MDK, APOBEC3F, PRRT2, BTG2, RARRES1, CCKBR, LMTK2, PDZK1, PSIP1, IL6ST, ACOXL, HSD17B7, IL7, AGR2, RCHY1,
SHBG, MMP16, MBTPS2, XIAP, MTNAP1, KLK5, PTPRK, ZMYM3, PSMB6, ZKSCAN3, GHRL, CCR1, PSAP, EBAG9, TRIM13, TLR7, CDK2AP1, PGR-AS1, MTR, SELENOF, CCR5, PNP, CFTR, TAF1, GNB3,
ZNF783, MIR144, OLR1, CHMP3, MZB1, IVNS1ABP, SLC16A3, CASC8, ARID2, PDLIM2, TEAD1, TXNRD1, CLOCK, IFNG, ASH1L, ZEB1, SMURF1, IL4, IRAK4, CHRM3, POLR2A, LPIN1, CEACAM6, CCDC62, SERPINE1,
HSPA6, AJUBA, PCAT29, TCP1, ICAM4, MIR185, PIK3R3, KLK13, SCARB1, FYN, DAG1, SFTPB, UBE2N, ATR, CTNNB1, TLK1, GC, RABGEF1, INS, IL15RA, TNFRSF10D, CLU, EPHA6, ACP2, NPM1,
PDIA3, CDH3, MEN1, MIR2909, EXOC4, COMMD1, EIF3H, ERVK-15, MRC1, DDIT4, AGT, MCAT, SND1, EFCAB13, BAK1, SPINT1, CYP3A4, NIPSNAP1, CRIM1, RHOB, TJP3, BCAS2, SGK3, CDKN1C, ACAT1,
GALNT3, IL16, MIR20A, POLB, SPRY1, SRD5A3, IGFALS, RBPJ, BUB1, MALAT1, SATB1, NAA16, DMRT3, DDR1, WDR77, EPHA2, MUC1, PPFIBP2, RAD51, VCAN, MED28, HOXD3, SKIL, DHX30, PALM2AKAP2,
ATP7B, ANPEP, MAPK3, MIR224, KRAS, KCNN4, SRD5A2, TNFRSF25, HSD3B1, KLK12, LTB4R2, TCF21, SAI1, MT1DP, PPL, ZNF132, DMBT1, BID, IL24, RCE1, EFS, AQP5, HSPBAP1, ESR1, DKC1,
GLCE, ALCAM, XPO1, TLR6, BCR, ERVK-5, PIN1, DACH1, KRT18, RGMB, CHD8, SPOP, GTF2H3, FLT3LG, PPRC1, WT1, FGF23, TTLL12, CXorf66, ZNF185, TSHZ2, IL11, DEFB104A, NAP1L1, SESN3,
PROM1, GAS1, MAN2C1, CEBPA, HAP1, GNG5, WWOX, EMP3, MIR191, TSC2, PTGES2, PPP1R13B, MLPH, PLAUR, ABCC4, AIC, RPN2, PRAC1, SLC30A4, GPX3, LPCAT1, TGFB1, PRKAA1, TF, SRSF5,
CBX7, CXCL16, PCNA, TM7SF2, RPL10, HNF1B, MBTPS1, TCN1, BLID, EGLN2, KLF6, PRDX4, CAPN2, PTEN, MIR494, PTP4A3, NPY, ITPR1, FBXO44, ANXA4, UVRAG, RHEB, RAP1A, PDGFRB, CBX3,
IRF1, DDX52, ATG7, OPRPN, MX1, FGF1, HLA-B, PMEL, ERBB2, RRS1, CDK5R1, TP73, HSPB3, EPHB4, ZNRD2, S100A9, CDC25C, P2RY2, RALBP1, WNT3A, MYC, TSPY1, RAG2, RDX, ILK,
GPR137, SCARB2, PIK3R1, MST1R, FLI1, FOXO3, ROCK2, ANP32D, REPS2, CCL20, PIK3C2B, FXYD3, CTAG1A, ESRRB, PAX6, NRG4, RIPK3, AGTR1, CEP55, DCXR, BRF1, DOHH, BRD2, TNFRSF10B, MIR15A,
BCAR1, MIR424, HLA-DRB1, PPP2R2A, UBA7, PLAC8, NR2C2, APOE, LDLR, RGN, SHMT1, PHGDH, PTPRF, PSMG1, PEG10, EPHX1, IPO7, EWSR1, CCL5, MIR323A, CXCR6, FCGR2C, NCOR1, MIR23B, GEM,
ADM, STAT6, DVL2, LINC01564, TBX3, TBC1D3G, KLLN, GZMB, CYP24A1, ETV3, IRX5, PECAM1, CHUK, PSMC3IP, NES, TBX15, BCL2L1, PER3, OR51E1, PKIB, PYCR1, MT-ND6, VIP, PTPN13, HPSE,
TLR8, PRF1, SEMA4D, CD40, UGT1A1, TOP1, SOS1, PLA2G7, FOSB, TFRC, MIR100, BIK, ZFP36L2, RPS6KA2, MZF1, VDR, TMPRSS2, RRAS, SLC38A1, NCOR2, UCK2, TSPY3, CD200R1, THBS1, CBX4,
MIR765, CHST14, HPGDS, NAT2, AR, IL17RA, MEFV, LARGE2, MIR605, CXCL14, MIR875, CYP2E1, WFDC1, GADD45B, SNURF, AMELX, GSTT1, DSG2, LGALS3, USP9Y, ACSL4, PAGE4, LAMC2, LRIG1, VEGFC,
PIK3CA, CDH13, SUB1, TARP, OAS3, CTBP1, GDF9, ING4, BIN1, PRKAB1, FDPS, QKI, H2AX, SREBF2, ETS1, HOXB9, XRCC4, CRYGD, DCAF1, APC, PTPA, PPP1CB, LZTS2, DDC, MIR96,
TP53BP1, CRABP2, CHD1, GER, F13A1, MIR331, CDC25A, SLC22A3, CHGA, GTF2H2, SLC26A8, ABCB6, PDE11A, DEK, CERS2, ENPP5, ROBO1, WNT1, IL17RD, KDM4C, SPDEF, TNFRSF1A, CTCF, ARRB2, PRDX1,
KNG1, USP39, SMC4, CUZD1, PARP1, FOXO1, LRPAP1, UMPS, CELF2, DECR1, TPX2, LAMB2, NR1H4, CSRP3, MEG3, PEDS1, PDCD1, TRPC6, SIGMAR1, S100A8, MSN, CHST3, FAM110B, LIFR, MVP,
ABR, DYRK1B, MAPK9, DHCR24, SDS, MIR145, KHDRBS1, PRUNE2, PHB1, TNFSF15, TBPL1, USP12, RPSA, INHA, MIR152, RAC3, PCBP1, TET2, NID1, MAP2K1, BNIP3, ZFX, FBLN1, CCL27, MED17,
ACTB, C1orf52, RLIM, S100A4, MAT1A, IL27RA, USP1, IFIH1, PDLIM7, EAF2, KIF3A, RBL1, SIK2, JTB, PRKCZ, IL6, ITGA2, SLC7A6, CSF2, HPGD, COX8A, CADM4, ZFP1, GSTP1, TAT,
MIR146A, PKN1, BAZ2A, IRS2, PVT1, PPARG, TERC, KLK1, TRPM2, FGFR4, SWAP70, GH1, C8orf17, CHEK2, CENPE, GNL3L, COMMD3-BMI1, AKR1C2, STAT5A, ANXA1, SLC43A1, TMPRSS11D, TPBG, NUDCD1, HSPB1,
MIR212, MUC4, PROM2, ADAM28, SEMA3B, TAFAZZIN, ASZ1, ABCG4, DAXX, CXCR2, CDKN3, ADI1, KMT2B, MYCN, LGMN, VTN, TES, CIB2, MT2A, SEMA3C, TFAM, HEY2, KLK7, MC2R, IFI44,
THBD, FHL2, SMAD1, ERP29, HSD17B2, CXCL12, LRATD2, ZNF683, MIR29B2, MIR154, SGTA, HSPB2, GATM, TSC22D1, TGM2, SOST, CREM, STEAP2, WNT11, QARS, PTPRC, FABP4, SNAI1, TMEFF2, FGFR3,
CYP17A1, AKT3, SRCAP, CREB1, RAN, NAT10, WNT4, RBM6, FDFT1, RBP4, MTCO2P12, POU4F3, STK39, ACOX3, ARHGEF5, CD274, PSMB9, FOXP2, ABCG2, EGFR, CRYZ, EBP, CDKAL1, BCAT1, FOXM1,
CRH, MIR642A, ARHGAP21, RING1, CLDN3, CD82, TBC1D9, NPAS2, SRM, MMP7, SLC39A1, TEP1, EVX1, SEPTIN9, ESRP1, HSD11B1L, AMACR, AGFG1, GOLGA4, TGFB3, NDST2, CASP10, CDK4, FSD1, PSEN2,
COL5A3, KDM5D, INSR, NDRG2, CSRP1, MIR1290, HSPA14, ABCC3, GTF2H4, CPN1, PPARGC1A, CX3CL1, BRD7, ISG20, PARM1, SULF2, CDX2, TYRO3, PRNCR1, HLA-C, RYR1, CDC73, IMPACT, PCAT2, PSCA,
TP63, PTP4A2, AGR3, SSBP2, GREB1, PRKAA2, CBX1, GAGE12G, IGFBP5, ST8SIA4, MIR193B, ARID1A, FGF17, ARHGEF26, MRE11, HOOK3, OSCP1, TSPAN13, SCTR, PYHIN1, CD59, NTRK1, DRG1, BMP6, TRPV1,
UPF1, DCAF6, VDAC1, TNF, RAC2, EHF, AZGP1, SUMO1, PPP1R12A, FGFR1, CGA, CBLL2, ENPEP, NRF1, RELA, MYCL, RASA1, TBC1D3D, ARMH1, SMAD4, FBXO8, JUN, PBK, PIAS4, MLH1,
KIF2B, U2AF1, FLNC, MYH11, CAMKMT, AGO2, ERRFI1, PDE4A, LIMA1, SMARCE1, CD46, EN2, HRK, SARDH, CREBRF, MFN2, SERPINB5, NAALADL2, TCF4, TYRP1, CTSD, SERBP1, NCOA6, TP53AIP1, TRPV2,
SDF4, PPM1A, PWAR1, CPA3, CRK, VCAM1, RNF103-CHMP3, PKP3, CDKN2B, FLOT2, DCDC2, ACACA, SLC7A5, LRP5, MAPK8, TMPRSS13, TRIB2, AHR, NOS2, MT-CO1, CKAP4, IL4R, WT1-AS, RORC, CUL4A,
GRP, CCR6, CTLA4, FOXA2, INTS4, FASLG, XAGE1B, SPINT2, WIPF1, APEX1, RMDN3, MGAT1, PMEPA1, TSHZ3, TLR3, SPRY4-IT1, LRRC59, SLC33A1, ORAI1, SOX1, IL15, STK11, NR4A1, GATAD2B, YWHAH,
TBXAS1, STAB2, MARCKSL1, MIR32, MEIS1, NAGLU, HNRNPC, MIR372, GNRHR, SCGB1A1, GAB1, HNRNPH1, MIR940, EDNRB, JAZF1, HEY, SMAD2, F7, RNF14, SESN2, APOA1, PRLR, PRG2, DAB2, PAK4,
CYP2D6, SERPINB1, RPS19, MT1G, OPTN, ID1, RGS17, STARD3, ARG1, LRRC26, HMGB1, SLC47A1, HDGF, HEXIM1, MACIR, OCM, CSNK1E, TP53COR1, BCO1, TNFRSF10C, RMI1, PRRX1, SIL1, SPATA7, ATAD2,
MIR199A2, ODC1, SPG7, BMPR1A, APPL1, IGFBP7, MYO6, CYP3A5, HPD, CDK8, ADIPOR1, RNF130, PRKAR2A, EGR1, SIM2, GPX4, FOS, TMOD1, ZNF160, SCARA3, MRPL28, EEF1A2, GCOM1, TPD52, PITX1,
TERT, SPAG11A, FASTK, PITX3, MBL2, PLAT, ZBTB20, PHF21B, PIAS3, PLA2R1, KLK6, NTRK3, SLC22A1, SEMA4F, CHKA, GINS1, RNASE3, AKR1C4, NOLC1, XPO5, HES5, GRHPR, CALCA, HDAC2, HSD17B4,
F13B, TMPRSS6, TMED7, PTGER2, TMSB15B, PRNP, ITGB3, TSG101, NCOA3, EIF3B, TNFSF9, KLF12, DLX1, ALOX15B, CDK6, PCAT4, ZMYND8, NPPA, TRIB1, HSPG2, PABPC1P10, AK6, DPP4, CPSF4, SRY,
LDLRAD1, HBEGF, ADAMTS1, PKD3, MTRR, UNC13D, GATA2, SLC6A8, F2R, CRYAB, PRAP1, PLCG1, STS, DYNLL1, SH2B2, SEMA3E, PPIG, AKIRIN2, CX3CR1, TGFBR2, SPAG9, REN, MAOA, ESR2, MCCC2,
DAPK1, MIR155, MET, PAGE1, TSPO, LMLN, CBFB, CPT1A, XLOC_008559, PDS5A, NPR1, SMARCAD1, CDK19, SOCS3, FILIP1L, SLC35G1, PSKH1, TLR10, IL9, CASP8, MED1, RARA, MGMT, THOP1, SUGP1,
HSF1, NEDD9, SPEN, FOXC1, DLEC1, SPHK2, PGRMC1, MIR370, PIK3CD, BMP3, DIAPH3, ZEB1-AS1, KDM6B, ANG, ACTC1, CRISP3, TOPBP1, OSM, ETV6, DCC, H2BC8, ALPI, TAP1, XRCC3, EPHA3,
PRX, ITGAM, MIR30C1, FCGR2B, OLFM4, PTGDS, MIR126, AMD1, E2F4, NOG, CXCL8, HOXA9, SSTR2, AURKB, MGA, ERCC2, CLUH, OR51E2, TNC, MRTFA, PRY, EPOR, TGM1, FOLH1, FALEC,
PGF, ALOXE3, PRDM2, RBM45, SERPINB10, CRP, KLK15, MIR615, AOX1, ERP44, ARF1, SMAD7, PHLPP1, PLA2G2A, CPOX, PDPK1, DUSP26, ARFGAP3, MIR19A, RIPK1, MCL1, MTOR, TEK, PTGS1, MIR708,
NAT1, TNFRSF12A, TBL1XR1, CAT, AKIP1, PBX3, FBLN5, GAS5, CCNE2, SOX9, TBC1D3C, RGMA, DSC3, FGF13, BGLAP, RPE65, GNRH2, HECTD2, RASGRF1, MIR26B, SSTR4, BRCA2, EFEMP1, SCFV, SNCA,
MT-CO2, CCN6, ARHGEF2, LOX, ACKR3, CTRL, SPARCL1, ICAM5, USP9X, PKD1, FKBP4, FN1, PDLIM3, ERF, PODXL, PLAU, WWP1, ADAM9, LIMK1, NCOA1, AICDA, BLM, MCTS1, NANOGP8, TINF2,
HSPA1B, PPP1R2, TSPY4, PRKN, LOC107984148, RET, MTSS1, GABARAPL1, GRB7, PLB1, GADD45G, GBP1, HSD17B6, RNF41, ROR2, BLZF1, MAP3K1, TTTY15, HSPA1A, LRWD1, EDN1, NSD2, EFNA2, POTEF, E2F2,
CADM1, ATRIP, MAPKAPK2, LTA, PTHLH, CTSL, MIR30D, CCN3, HERPUD1, MLRL, LCT, DLST, AURKA, GAD1, PMAIP1, AGTR2, BCL2, TYR, PTK7, SLC2A4RG, MKI67, CAPNS1, SRA1, PRM3, UXT,
EPO, USP28, CAMK2N1, SIRT1, GPR68, CRAT, RPL31, ATG5, TRAF6, ELAVL1, SKA3, CRHR1, SLC16A4, TM4SF1, SLC18A2, MSMP, LPIN2, RECK, ANGPTL4, GHR, CAMP, IRAK1, BMAL1, MFN1, SOD3,
IL27, PPARD, SLC16A10, SCD, MIR17, DNAJC3, GADD45GIP1, PPP1R1A, SETDB1, SENP1, STC1, CDKN1A, MAPK8IP2, SPANXB1, MMEL1, NAGK, INTS6, GPNMB, NRP1, JUP, GOT1, GNMT, ALAS1, SMARCA4, MIR203A,
JUNB, POU4F1, SLPI, VPS36, INPP4B, SNORD14B, COMT, FOSL1, PTPRR, PRSS2, LZTS1, PCAT5, MTFMT, UCA1, CDK12, MTHFD1, RMDN2, VIPR1, SRC, MIR27B, MUC5B, UGT2B28, LINC02210-CRHR1, CLSTN1, RNF43,
FKBP5, CYP2C19, PRKCD, IMMT, SLC2A9, MNS16A, SFTPA2, DPT, IKBKB, SPRED1, PGAM2, CNTN1, MIR502, NOB1, NGFR, SYP, ATAD3A, MAGEA3, KLRG2, ADGRE5, NKX2-5, AIFM1, OAS1, TPR, ADCYAP1,
TMF1, ZNF451, LGALS1, OPN4, ANO7, LOC100506248, FOXF1, DLG5, LGALS4, PARD3, FEN1, XRCC6, MICU1, ITGA3, PRDX5, NUSAP1, CCR2, ATP12A, HPN, NIPAL3, TFF1, TXNDC5, OPN1LW, PPT1, TCF7L2,
HSP90AB1, FOXP4, ALDH1A3, KAT5, LGALS7B, BMP7, DNMT3B, GAGE12F, H2AZ1, PGC, FAS, ARHGDIA, SELENOP, LHCGR, SPINK1, NEUROD1, TMED7-TICAM2, SLC5A6, MIR182, CTBP1-AS, NWD1, CALCR, RPAIN, KDM3A, MIR340,
MYB, CETN1, SERPINI1, EIF2AK2, OBP2A, MXD1, XAF1, USP12P1, MDM2, CLEC10A, ZFP42, NOTCH1, CSTA, BCL2L10, DKK1, NLRP2, DNASE1L2, TBC1D3B, SERPINA2, WASF1, NRGN, SLC16A1, HOXC@, CRY1, HAAO,
KLK10, ZHX2, DHDDS, MDH2, MATN4, TRAF2, ADRB2, TSPY10, OGT, ZNF322, TRIB3, EML4, CCN1, FCGR1CP, GEMIN4, TNFSF12-TNFSF13, MTDH, HNF4A, HNRNPK, CD14, TICAM2, BRIP1, KRIT1, KLK2, NFATC1,
CIB1, FHIT, MIR30A, BAG1, STK26, MCC, VEGFA, SERPINB2, BRPF1, APOD, PAEP, SSX2B, HSD3B2, TFPI2, NODAL, SERPINA1, PNPLA2, ZNF154, VCL, ACSM3, MIR574, NEU1, NDRG1, AZU1, IFNB1,
TXNIP, GPR162, MYDGF, XRCC1, CTBS, PCOTH, BRCA3, TTPA, DHDH, CHD5, ELK4, PLEKHF1, PLA2G10, MAGEC2, MTAP, COL15A1, CDKN2B-AS1, AKAP1, SOX2, STEAP4, WDR48, KCNA3, AKR1E2, ADIPOQ, DHRS9,
TRPS1, BTK, CXCL13, WDR5, ANP32CP, LCN2, LIN28B, APOA5, IGF2, MIR373, MED15, RAB3GAP1, TCN2, CASZ1, ASAH1, MIR1256, ATF3, CCL2, CD47, CD276, HDAC6, TRPM4, GNE, TPT1, EFNA1,
IL13, FGF19, PRSS55, RNF6, YIPF6, PSMA5, EDNRA, ANGPTL2, HTC2, MIR25, MGLL, GHRHR, EZR, MIR21, IGF2R, P4HB, SOX5, IGF1, HMGA2, TPD52L1, SAFB, DIABLO, FOXA1, MIR187, SPAM1,
MIR573, CCND2, MICA, TNFAIP8, NCOA4, EGF, CNN2, MAD1L1, RABEPK, PCAT1, RDH5, DDX53, CCND3, SULT1E1, ENDOG, MIR887, PEBP1, TTC9C, TIMP4, DHRS7, TFPI, XIST, ROBO2, ARHGEF12, LPAR1,
HSPA2, FLVCR1, LAMA3, KRT8, STK24, NBN, GLB1, TP53, CXADRP1, ANXA6, LRP1B, RAG1, ARL11, AXL, PHF8, MSMB, LY6E, ABHD2, LGALS8, HPC3, ISYNA1, PIM1, NCOA2, MIR133B, SUMO2,
RRAD, ABCA1, ADAM15, SHOX2, SPP1, MARCO, ACRBP, CTTN, TNFRSF10A, STEAP1, PTK6, IL12A, FGF10, MUC2, BTG1, CDH17, CEACAM5, NCF1, FASTKD2, CCR9, SQLE, CMA1, DHS, CREBBP, MDC1,
PCDH11Y, DAPK3, CKS2, PSAT1, UCN, RPS6KA1, PDGFB, ANXA5, ROCK1, MERTK, PATE1, TLR1, HTATIP2, PDGFRA, DHCR7, MIR802, AREG, CBX5, KLRC4-KLRK1, HOXC8, OPRM1, TCAF1, ANIB1, MOAP1, WNT10B,
TBC1D2, SPANXA1, MTHFR, TACSTD2, PLXNB1, PCA3, TGM4, F2RL2, PLA2G6, NOX3, SOD2, SLC7A1, GCNT1, FZD8, AIM2, SSR2, TMSB15A, SLC2A5, P3H4, ERVH-4, MIR106B, EMP1, TSPAN7, CPA4, ATPAF1,
ARR3, ALK, APRT, HMGCR, CAV1, SLCO6A1, ENO2, SLC16A7, UPRT, MAGT1, RXRA, GCLC
